Organism: Xenopus tropicalis
Source: Alliance of Genome Resources disease annotations
Evidence codes: IEA electronic annotation

Associated genes (1):
- rnaset2 (ribonuclease T2): implicated via orthology, IEA based on RNASET2 (Hsa), rnaset2 (Dre)

Disease: RNASET2-deficient cystic leukoencephalopathy
A leukodystrophy that is characterized by non-progressive leukoencephalopathy, bilateral cysts in the anterior part of the temporal lobe, cerebral white matter anomalies and severe psychomotor impairment.
Identifier: DOID:0081007
Synonyms: Cystic Leukoencephalopathy; Cystic Leukoencephalopathy without Megalencephaly; infantile-onset RNASET2 deficient cystic leukoencephalopathy; LEUKOENCEPHALOPATHY, CYSTIC, WITHOUT MEGALENCEPHALY; RNASET2-RELATED CONDITION
Parent terms: is a autosomal recessive disease; is a leukodystrophy; is a Leukoencephalopathies; is a Cysts
